Organism: Mus musculus
Source: Enrichr library MGI Mammalian Phenotype 2017
Set type: genes associated with a phenotype

Genes (10):
- Rspo2 (R-spondin 2)
- Idua (iduronidase, alpha-L)
- Prkra (protein kinase, interferon inducible double stranded RNA dependent activator)
- Ednra (endothelin receptor type A)
- Tgfb2 (transforming growth factor, beta 2)
- Gli2 (GLI-Kruppel family member GLI2)
- Npr2 (natriuretic peptide receptor 2)
- Dlx6 (distal-less homeobox 6)
- Cacna1s (calcium channel, voltage-dependent, L type, alpha 1S subunit)
- Ror2 (receptor tyrosine kinase-like orphan receptor 2)

Set: MP:0004595 abnormal mandibular condyloid process morphology
